Organism: Sus scrofa
Source: Gene Ontology annotations
Aspect: molecular function
Evidence codes: IEA electronic annotation

Genes annotated directly (2):
- DTD2: enables, IEA
- DTD1: enables, IEA

GO term: D-aminoacyl-tRNA deacylase activity
Catalysis of the reaction: a D-aminoacyl-tRNA + H2O = a D-alpha-amino acid + a tRNA + H+.  Removal of a D-amino acid from a charged tRNA.
Identifier: GO:0051499
Parent terms: is a aminoacyl-tRNA deacylase activity
Child terms with annotated genes: D-tyrosyl-tRNA(Tyr) deacylase activity (2)
